Gene set: skin (part 2 of 2)
Species: Homo sapiens
Database: Harmonizome dataset HPA Tissue Gene Expression Profiles
Description: The integument of an animal (as a fur-bearing mammal or a bird) separated from the body usually with its hair or feathers. (BRENDA Tissue and Enzyme Source Ontology, BTO_0001253)
Set type: tissue
Association: gene-tissue associations by differential expression of gene across tissues
Measurement: gene expression by RNA-seq

Low expression, continued:
TMEM182, ZNF22, NTRK1, HBG1, SARDH, RNF130, PARK7, PLCL2, CYFIP2, ARPIN-AP3S2, ZNF620, FLOT1, RPS10-NUDT3, CCDC13, ANXA6, RFK, CR1L, PTP4A2, CTAGE1, STARD3NL, CGRRF1, ABHD14A, LDLRAD4, ATPAF1, ST6GALNAC3,
COX17, ARMCX3, LONRF3, SLC25A33, TBC1D1, SULT1A1, DHRS7, ACAA2, DENND5B, UQCRB, SHBG, NLRP3, FGF13, SOD2, STARD8, MAP10, NDFIP1, PKN1, BAG2, NFU1, RBKS, MYLK3, TMEM140, ALPK3, TMEM230,
PKD2L2, NCEH1, BCL2L11, ZNF275, SSR3, LRRN2, CAMK1G, SNRNP25, CRHBP, LRRC25, CD1D, SNX4, PET117, TNIK, MISO1, SSTR2, PCTP, TMEM88, RASSF3, HHIP, GSTO1, LGALS12, FABP3, B4GALT5, CD63,
VNN2, NDUFA1, C5orf58, NR1I2, OAF, CREM, PPM1B, CFL2, RSAD2, CEP85L, METTL21A, SDSL, CAVIN2, ALPL, ALDH1B1, SMIM20, FPGS, FAM120A2P, ASRGL1, PLEKHA3, LPIN1, GZMB, FAM47E-STBD1, SPP1, FCRL3,
KLRG1, TMEM258, PIP5K1B, MSR1, TBXAS1, CCL3L1, NEK6, SLC25A25, PGAP6, FAM228A, NR1D2, VIPR2, PPM1K, NUDT4, RNF115, EIF1, POLR2F, DUSP26, BTNL8, TATDN3, MTHFS, ZKSCAN2, SELENOT, KCNAB1, NRIP1,
TFAM, CD274, FKRP, PPP1R14A, LDHB, CCPG1, CAPNS1, CCL4, NUCB2, KLHL24, LILRB1, LYSMD2, TP53INP2, HMGA2, CCDC141, CHCHD3, PIK3AP1, CEACAM3, PLEKHB1, DDI2, HPD, KLRC4, TMEM233, EEF1E1, COMMD3-BMI1,
BST2, VAT1L, ITLN1, SLC40A1, TRAPPC3L, DDC, KGD4, FFAR3, GFAP, MOAP1, HTR7, TESC, TRPA1, C14orf180, G0S2, FBXO40, ZBTB10, PPP1R9A, ALDH1A1, UPK3A, GLIS3, OSGIN2, CD180, PITPNC1, TMX4,
SFXN4, BIN1, KLRD1, NR4A1, BATF2, ZNF382, RHOU, RIOK2, CAPZA2, CCR1, CXXC4, COXFA4, F5, SLC25A38, FCGR1A, NDUFAF8, C3AR1, TRIM54, BEND7, PLAAT3, IL6, PLA1A, DACT1, SLC16A9, HERPUD1,
SEC62, UAP1, MRPL44, S1PR1, TMT1B, SPOCK3, GFPT1, H1-2, UBR1, RNF114, CLEC17A, TECTA, TNFSF4, ACSL6, CHCHD2, SDHD, COX14, CIAO2B, ARHGAP19-SLIT1, COLCA1, FOXL1, RCHY1, EIF1B, PLN, DNAJC12,
FGF20, KCNK9, CYP2A6, JUN, CLGN, EPDR1, BOLA3, CD14, RASGRP3, NEXN, GYG1, SLC4A4, NDUFAF4, PTP4A1, CDK14, F2RL3, SYS1, TLR4, TMOD4, ISCA2, DNAL1, ERLEC1, BCAS4, PDE3A, JMJD6,
NR4A3, FPR1, XCL2, FCGR1BP, JAKMIP1, ADGRE3, MAPK8, EIF2S1, YAF2, SPATA24, ZNF239, EMC3, CCL3L3, SESTD1, TADA2B, MRPS23, NAMPT, CCDC160, PKP2, IAH1, CYP4V2, IGF1, PDK4, SAR1B, G3BP2,
PCGF5, G6PC3, CCL4L2, ZIM2, MEF2C, KBTBD11, TLCD4, FZD5, HPCAL4, MKKS, CYSTM1, RAB20, ACP1, DPH3, DPEP3, GSTA1, USP18, SYTL4, PDP1, GABARAPL1, GTF2A2, MCRIP2, RBM15, FBXL5, KCMF1,
SELENOK, SFRP4, TXNL1, PLCB1, SOBP, ACOT1, CR1, CIB1, GKAP1, CHAC1, RND1, ZNF664, TXNRD1, PDLIM5, ZNF428, ME3, ACADM, ZNF22-AS1, MS4A7, C1QB, MS4A4A, SARAF, LILRB4, PRPS1, SFMBT2,
ITM2C, SH2B3, ZNF154, MGRN1, CCDC71L, PRKACB, BLTP3A, DTHD1, JTB, SCIMP, ST6GALNAC4, LIN7A, SCN4A, LILRA1, TMLHE, SOCS2, SVIP, LILRA3, BNIP1, TMEM135, ZFP41, OSBPL7, AKR1B1, SOCS3, SEC14L1,
CSRNP1, SELL, STARD4, NRL, MGAT4A, KLF9, ERH, SNRPG, HERC5, MEIG1, SMIM3, H2AC15, SOAT1, OR1L8, CCL3, HYOU1, FBXO16, SPAG4, CEACAM4, PIGK, HSPA13, CREG2, PDLIM3, IGFBPL1, LRRC10B,
MAPK9, CLCC1, HMGCLL1, NSL1, PDXK, C1QC, TNPO1, TPK1, GBP4, PPP2R3C, ELP5, CSF3R, ANP32A, CANX, MAP3K15, CD22, TCIM, FNDC3B, DUSP8, ZFP92, LPIN2, UQCR11, CERS2, CRYBB1, DUSP6,
LRRC4, PAPSS2, BIRC2, DNASE2B, RANBP17, NAMPTP1, CDS2, PLAAT2, ASTN2, ZNF804A, CD302, PLCL1, IGFBP1, NEDD9, ARSB, SUPT4H1, GRB10, APIP, ANKRD1, LILRA2, SPATA22, CREB3L2, RGS1, TLR7, GNG10,
PGM2L1, TAF9, TMED10, FPR2, SLC16A3, ASNSD1, FRS3, ING1, AKIRIN2, STON1-GTF2A1L, DOK5, ESRRB, VWA8, MDK, DRC8, GCLM, GYS2, THAP1, C3orf36, GPX1, LSM10, PCDH9, ADORA3, FUCA2, CCDC28A,
PTPRN2, KLRC3, POLR3K, THTPA, PCCB, RBMXL1, ANGPT1, CCL4L1, KCNE3, POLR2C, S1PR3, OSM, TACC1, TNFRSF10C, EIF2AK2, SYNPO, MORF4L1, INSIG1, RCSD1, DNAJC3, MCFD2, PDE4C, IFTAP, EAF2, DUSP1,
PCBD1, TMEM170B, IGF2BP3, GUCY1A1, MEST, PDE1C, CR2, C1D, HLCS, MX1, ZNF321P, MRPL10, ZFAND5, MRPL19, GFI1B, TRO, ESPNL, SYN3, TMEM192, ANGEL1, STK33, SFXN2, SRGN, MME, BLTP3B,
C8orf76, MOCS2, CD163, GDPGP1, SHISA3, CYB5R4, LENG1, PHTF1, LILRA5, SYTL3, FGF12, ZNF181, LHFPL2, GJA5, TCF21, PKDCC, RDH14, DZIP1, RBPMS2, CHLSN, ITGA1, FERMT2, TENT5C, COX7A2, NUDT9,
SNRPB2, PLD5, PLPBP, CCNG1, OLR1, FILIP1, TMT1A, SCN3A, KCNF1, PRSS23, PALM2AKAP2, TMEM163, MRPL50, RASGRP2, ILDR2, MCRIP1, RGCC, HUS1, FUT4, MYDGF, IMPA1, WARS1, MIXL1, SYPL2, TTBK1,
SLC14A1, TRPC4, ADAMTSL2, CNTN5, MED12L, FTL, FOXN2, FNDC3A, RGS16, SLC25A15, CNTNAP2, UNC45B, FCGR2A, PPP1R1A, RANBP3L, UTS2B, HAPSTR1, DERL1, ATF2, CNPY3, TRIM8, FASTKD5, PIGP, NADK2, PRKG1,
PDP2, ATP5F1EP2, SORBS2, RPL26L1, RNF14, KIAA0040, RGS4, RNF2, NIPSNAP2, KCNH2, VSIG4, CHST7, MSRB2, KBTBD3, PLSCR1, LRRC59, CYRIA, TREM2, WFDC1, CXCR4, SLC15A3, B3GNT2, GNG7, AIMP1, MIMS1,
TBC1D9, RXFP1, GADD45B, YTHDF3, EID1, PPARG, SYNJ2BP, SERINC1, ARFGAP3, PHC2, CAPN2, SIX1, LRRC31, IFIT5, GRAMD1A, NXPE3, ECI2, BTBD1, TRIQK, EPB41L2, SERPINB6, NDUFA2, AMIGO2, GET1, BHLHA15,
CD38, ZC2HC1C, CD320, OPA1, FECH, IFNAR2, CXCL11, PRPH2, ACAN, EIF5A2, CRTAM, PHLPP2, HELZ, GPC4, PFDN2, COPZ1, CPEB4, MAP9, NUDT16, PFN2, SLC22A11, MS4A8, ABRA, C11orf96, KLF2,
SNAPC5, SLC15A2, SMIM8, TXNDC12, FOSB, H2BC4, CPA6, ERO1B, IL1RAPL1, C1QA, ZDHHC19, KCNMA1, CCL8, TM4SF18, IFIT1, NEDD4L, DYRK3, PATZ1, SEC11A, ANKRD7, GRID2, GPR3, GDAP1, DTNA, FEM1C,
TFPI2, RFFL, ADCY5, MPC2, TPPP2, LYRM1, AKIRIN1, ACSL3, SMAD4, DPPA4, PHB1, PPP1R15B, SYCE1, LRPAP1, PDE11A, SOHLH2, SETD9, MOCS1, SULT1C4, PDIA6, KIF19, GRAMD1B, POTEF, SLIRP, TMEM26,
YPEL1, STAT4, KLKB1, LRMDA, NME4, CXCL3, ZFP36, TRIB1, SMOC1, CD68, XCL1, ENAM, MRAS, TRAK2, GPR183, OTC, GOLM2, CHST4, ZFAND2A, TXN2, GSDME, PHC1, ENY2, RBM18, ERGIC1,
TTC33, BMI1, FSD1L, CAMK4, CCDC92, TPM1, ZP1, TMED7, COMMD10, GPRIN3, PAF1, SIGLEC5, ACTA2, GPR42, CYBB, TMEM106A, GLIPR1, KHDRBS2, ABCG2, DISP3, IQGAP2, TSPAN2, SMIM30, ZNF511, CASD1,
PPM1H, COQ10B, GSR, RPA4, KCNK17, H2BC12, TNFRSF21, ISG15, AOAH, AZIN1, KLHL23, DGKG, ACOT2, IGSF5, USP35, ATP5PF, HGF, FRAT1, MB, GRIA2, TCF15, ITPR1, TIMP4, NEK4, LAMTOR5,
ODAM, NAP1L5, SLC2A3, HTRA4, SPINDOC, RAP1A, SUMO3, CAMK1, NR3C2, DAPK1, DDIT4, XTBD1, WDR7, EIF5, PLEKHO1, P2RX4, FATE1, RAB39B, ATP5MJ, CHN2, CRYL1, ZSCAN2, ZBED3, CMC2, ARHGDIG,
SLAIN1, FYB2, SERPINA1, KLHL15, POLK, NMD3, TNFSF13, SLC25A18, SVBP, RARB, SH2D1B, NMUR1, IL13RA2, NCALD, LNP1, TENM3, APOBEC3H, UGT2B17, GNRH2, MIA2, REPS2, SUB1, LRRN3, TAGLN, MYH7,
VBP1, EGR1, ENKUR, MAPDA, MS4A6A, NUBP1, ZNF281, BEX1, UROS, ACSM2A, MAP1S, RAB6B, ABCC6, BEND4, ETNPPL, HTR1B, CLMN, NAA60, HIC1, LYRM2, DMAC1, ADAMTS6, FOS, CD69, ALG10B,
CCNYL1, RNASEH1, UMAD1, C18orf32, APOBEC3F, CDV3, PAIP2, APOLD1, RSPO2, LAIR1, ACTN1, SRXN1, NTRK3, MACF1, SEC24A, NANS, NRP2, ACOXL, HS3ST1, TAF8, PRKAR2B, EPHA3, SHD, RNF41, UBXN2B,
GCA, BTBD8, FGL1, NKAIN2, ARHGAP18, MRPS16, C4BPA, ADPRH, PDE7B, MRPL54, LRRIQ4, A2M, RNF150, UBE2N, CYP26A1, SERPINE1, NR2F2, CA4, COL4A4, TBC1D30, TMF1, SRI, SQSTM1, SMS, SMTNL1,
SIGLEC14, IQSEC3, PEG10, MYADM, GPR34, CHKA, SLC25A4, ENPP6, ANO7, PDE3B, PSMA2, FXYD6, VEZF1, MED7, ORAI2, TBX2, ZNF80, POLE4, MPP1, SCLY, ALG5, THBS1, UNC5C, FAM43B, LGSN,
C5AR2, ATP5PB, SLC7A3, PRKCQ, TSPYL1, C6, MRPS7, PBLD, CDYL2, ZNF583, TSPAN12, FOXP1, PEX2, UBB, DIABLO, ADH5, GRAP, CLCF1, UCP2, SORL1, ZBED11, TARS1, COX7C, GALNT7, AGPS,
RBM38, DENND1B, KLHL13, CEACAM21, HSP90B1, GZMH, IFI6, RTL6, SPRY4, SGCE, HTR2B, C8G, ALG11, DNALI1, LY6H, CEP70, MLEC, TXNDC11, NR2F1, PLAAT4, GLUL, TMED4, CRAT, YIPF4, RASGRF2,
MNS1, DARS2, SRA1, LEP, TEK, NBEA, HIBADH, SOX13, ADARB2, SAMD14, ETHE1, IL5RA, DNAJB5, SLC7A7, TFEC, PELO, YIPF6, TLR1, KLF7, NAT2, SUOX, CTSZ, GRSF1, SDHB, PPM1A,
CFAP54, PSAP, ITPK1, ANO5, CSF3, SLC2A14, GPR15, ADRA1B, GALM, ASXL3, CAP2, ICAM4, CDK2AP2, HSPA5, DHRSX, KCNMB3, IFNG, MERTK, ADA2, UBE2W, PSMB10, AARS1, NEDD8-MDP1, PRKAA2, ADAMTSL4-AS1,
YWHAH-AS1, MTMR6, SELENOS, ROCK2, IBTK, IL1B, ARHGEF2, CRLS1, ANKAR, WIPF1, NR4A2, MEF2D, AKR7A2, ZNF189, ZNF660, C19orf38, CCNA1, CHST11, MYOC, FEZ2, ATP5F1E, ENC1, DRC11, SERP1, ERN2,
TRAM1, UQCRQ, MCL1, VOPP1, CDC5L, GEM, CHST10, FDCSP, RTCA, PTPRQ, COLEC10, RABEP1, TRPM3, SLC34A2, C1GALT1C1, ZNF99, ZNF641, KALRN, PPP4R2, C1orf54, GNAQ, DNAJA1, LYLDT1, TUSC2, ITCH,
CCL5, IPCEF1, PDXP, KLHL5, KCNQ1, BLOC1S6, S100Z, RRAS2, NDUFB11, RSPO3, SYTL5, TMEM126A, TMEM263, LINC02691, RBM46, REG4, SAMD4A, ARCN1, TXNDC15, AGT, SEL1L, PRSS35, KCNK3, SYNJ2, UGP2,
INMT-MINDY4, FAM204A, MYL2, TRIM61, PLOD2, HEY2, SLC33A1, CLEC4E, BMP6, UQCRFS1, AMPD1, CADPS2, CCN2, ARF4, TMEM100, BRINP2, SLC39A8, GPC6, SH3BP5, TBXA2R, SLC38A11, GUCY1B1, EPOR, NOX4, TMEFF1,
PLA2G5, SPECC1L, RAB6C, TGFB3, TGOLN2, IFI44L, SYT11, RIC8B, C5orf63, CCN1, CRACR2A, NECTIN3, PFN4, IGFBP7, C1orf122, RASL11A, CTSB, ADAMTS4, MPHOSPH9, MAPK12, PZP, LINC00923, C12orf43, OPN1SW, MYO7A,
C5orf22, ING3, TRMT1L, KCNQ5, ISCU, FMNL2, KCNE4, MRPL32, IFI44, CUTC, TRANK1, TBCA, LCOR, TAB2, ZKSCAN7, GPR88, VMP1, ASB2, ZHX2, EFCAB13, FAM131B, DELE1, CLCN1, DNAJC5B, KCNJ3,
ROGDI, ASCC1, FAM229B, SEC61G, CPT1A, SPSB4, ZFHX3, BZW1, SLC2A9, FBXL14, GON7, PER1, SPRED2, RNF133, TMEM35B, SLC43A2, SUMO1, GUCA2A, HNRNPLL, GHDC, MRPL35, PIK3CG, PTPN9, XBP1, PDE9A,
CFAP95, ARF1, NLK, SIGIRR, CHURC1, TXNDC5, SLC25A53, ARG2, COX7B, SNAP29, PLAT, RGS3, HEG1, PTPMT1, TM4SF1, ARL1, CFI, SDCBP, ENPP1, SH3BGR, WT1, PDSS2, SV2A, TAF10, C7,
SYNM, PRKCE, FABP4, GTF2E1, DRG1, SNX13, NEK7, ATF1, NDUFAF3, DCUN1D1, EYA1, PROM1, RUBCNL, TMEM156, KRT8, FAM171A1, MTFP1, RB1, FXYD2, KCTD21, GDF15, NID2, HDAC9, SIRAL1, SLCO2B1,
ATP6V1C1, NLRP14, ARL6IP5, CIAO2A, CST1, PARVB, ICAM3, RPS6KL1, TPCN1, APOBEC3G, CD300LF, MBTPS2, CALU, SPX, DRC7, ACOX2, LYSMD3, ISCA1, PGM3, CMC1, IKBIP, ING2, FAM114A2, ADCY1, PDE4B,
TMEM62, HEATR5A, TGFBR1, SCAMP5, ACSL5, CARINH, KLHL8, MIA3, FDX1, GNA12, C4B, FAH, AKIP1, HCFC2, MAN1A1, DENND2A, IL27, PTGS2, ZNF148, SPOCK2, ERG, SRFBP1, ZFAND6, RGS5, CLCN4,
ZFR, MDS2, GSPT1, PJA2, TAT, RAB37, ATF3, RNF157, FYB1, LCP2, CPPED1, SPATA13, CCDC117, SRPRB, MELTF, SCO1, COX20, HBEGF, PRKAR1B, TIMM17A, STYXL2, IMPACT, S100A13, SNRNP27, GRK5,
OSTC, SF3A1, P2RY12, GOLPH3, HEXA, CYCS, GRB14, AQP6, SMIM11, RPA3, MAP1LC3B2, ELP3, CALM3, AUH, SEL1L3, RRAD, SLC41A2, OXNAD1, UBE2D1, ZSCAN1, KLF15, ADI1, CREB3, BCAT1, UPRT,
DLD, SLC9D1, SRP14, DGKE, ANGPTL1, FCGR3A, LRRIQ3, C5AR1, TNFSF8, NDUFB3, CCDC25, MSANTD4, LCA5, CEACAM1, SKIL, RHPN2, IFNAR1, MCAM, ZC4H2, SBK3, CTSO, ATG4A, FGF2, HEATR9, ACOT4,
CALHM1, RAB21, FAM169A, MKLN1, MYLK, SYNC, THSD7B, GCDH, GLB1, UQCR10, PALS2, HS3ST3A1, ZNF835, PCDHAC2, ZNF24, ZNF69, COX6C, RABL3, SC5D, AP2B1, DISP2, RARRES2, MYL9, CYBA, PWWP3B,
DLC1, DNAJB11, TBX4, FCMR, ZCCHC10, FAXC, CCIN, ICAM2, SAT2, CDADC1, EPSTI1, PARM1, RPS27L, CD80, MYH11, CCRL2, COX5A, POU2AF1, SLC39A12, PLAC8L1, CARHSP1, ERP44, PLPP1, CYP11A1, CSNK2A3,
PIK3C3, NLRC4, BLOC1S5-TXNDC5, BAMBI, HSD17B11, FGF18, AGPAT1, NMRK2, MS4A1, TMA7, LILRB2, SP140L, HSPE1, MRPL11, HNMT, DERL2, USP25, TOR1AIP1, CENPS, COPB1, NBN, ZBTB38, H4C14, TMEM47, BHLHE41,
UBE2J1, MTFMT, ZCCHC3, POLR2K, EXOG, ATP5ME, FHL5, TNFSF18, MALRD1, MILR1, TM6SF1, LIMS1, PDHA1, LMAN1, GUCY1A2, MANBA, LY96, PPIB, TAGAP, PABIR3, CSRP1, GZMK, SMNDC1, B4GALT1, LMOD1,
NDUFA5, PPP1R2, EIF2AK3, FGF1, PTPRB, NRIP2, ASTN1, VCAM1, SERPINB1, DDIT3, PGGT1B, MMP10, FRMD1, HSPB6, NANP, SPIN3, FOLR2, SFT2D1, GOLIM4, PRECSIT, RAB29, ADAM21, UBBP4, SGTA, PCBP1,
ALDH6A1, SPAG6, DOK1, KCNIP1, MIGA1, POLR3GL, UBQLN1, TMCC1, CRISPLD1, PCDH17, NT5C2, PPIL4, RPH3A, DENND4A, INPP4A, NCF1, TRIM44, TNFRSF10B, BTD, C1QTNF4, NTPCR, VPS26C, SULT1B1, PYGM, LBH,
OST4, PCDHA13, TTC34, CDC50A, NCOA7, TSC22D3, MRPL16, FAM194C, CCDC181, SERPINB9, ITGA8, COA4, SLC35B1, SMARCA5, FOXP4, PPP3CC, LZTS3, C4A, SYNPO2, GHITM, DUSP16, MGAT5, TMBIM6, GJA4, PHACTR2,
DYNLT4, BAZ1B, HSBP1, MYOCD, PAH, CREBRF, GPN3, UNC79, LINC03040, GP5, PHF3
